GO term: Mon1-Ccz1 complex
Species: Aspergillus nidulans FGSC A4
Database: Gene Ontology annotations
Description: A protein complex that functions as a guanine nucleotide exchange factor (GEF) and converts Rab-GDP to Rab-GTP. In S. cerevisiae, this complex consists of at least Mon1 and Ccz1, and serves as a GEF for the Rab Ypt7p.
Identifier: GO:0035658
Parent terms: is a guanyl-nucleotide exchange factor complex; part of late endosome
Aspect: cellular component
Evidence codes: IBA biological aspect of ancestor; IEA electronic annotation

Genes annotated directly (2):
- ANIA_05739 (uncharacterized protein): part of, IBA; IEA
- mon1: part of, IBA
